# developmental and epileptic encephalopathy, 40

Organism: Homo sapiens
Source: GenCC gene-disease validity submissions

Genes (1):
- GUF1 (GTP binding elongation factor GUF1): limited (unknown, Labcorp Genetics (formerly Invitae)) PMID:18007604 PMID:26486472; limited (autosomal recessive, PanelApp Australia) PMID:26486472

Identifier: MONDO:0014895
